Organism: Caenorhabditis elegans
Source: WormEnrichr library Anatomic Associations WormBase 2018
Set type: genes associated with an anatomical structure

Genes (16):
seb-3, unc-6, sti-1, ptc-3, gei-8, smp-1, mab-31, smp-2, nhr-60, aqp-8, chpf-2, lov-1, lgc-35, unc-40, nck-1, pkd-2

Set: ray(WBbt:0006941)
